pyruvate decarboxylation to acetyl-CoA
Macaca mulatta, Gene Ontology annotations

The chemical reactions and pathways resulting in the formation of acetyl-CoA from pyruvate.  In most organisms, this pathway links glycolysis to the TCA cycle, by a series of three reactions carried out by a multisubunit complex called the 'pyruvate dehydrogenase complex', even though pyruvate dehydrogenase activity describes only one of those reactions. The combination of the three reactions can be summarized as: pyruvate + coenzyme A + NAD+ -> acetyl-CoA + CO2 + NADH.

Identifier: GO:0006086
Synonyms: acetyl-CoA anabolism from pyruvate; acetyl-CoA biosynthetic process from pyruvate; acetyl-CoA formation from pyruvate; acetyl-CoA synthesis from pyruvate; oxidative decarboxylation of pyruvate; pyruvate dehydrogenase pathway
Parent terms: is a acetyl-CoA biosynthetic process; is a pyruvate metabolic process; part of aerobic respiration
Aspect: biological process
Evidence codes: IBA biological aspect of ancestor; IEA electronic annotation

Genes annotated directly (7):
- PDHB (pyruvate dehydrogenase E1 subunit beta): involved in, IEA; IBA
- DLD (dihydrolipoamide dehydrogenase): involved in, IEA
- F7CRT4: involved in, IBA; IEA
- DLAT (dihydrolipoamide S-acetyltransferase): involved in, IBA; IEA
- PDHA2 (pyruvate dehydrogenase E1 subunit alpha 2): involved in, IBA; IEA
- PDHX (pyruvate dehydrogenase complex component X): involved in, IEA
- PDHA1 (pyruvate dehydrogenase E1 subunit alpha 1): involved in, IEA
